# FOXO1

Organism: Homo sapiens
Source: miEAA, NPInter mature

microRNAs (70):
hsa-miR-513a-3p, hsa-miR-1271-5p, hsa-miR-3148, hsa-miR-519a-3p, hsa-miR-520d-3p, hsa-miR-324-3p, hsa-miR-888-3p, hsa-miR-490-3p, hsa-miR-486-3p, hsa-miR-568, hsa-miR-15b-3p, hsa-miR-605-5p, hsa-miR-1910-5p, hsa-miR-320d, hsa-miR-527, hsa-miR-524-3p, hsa-miR-211-5p, hsa-miR-573, hsa-miR-921, hsa-miR-139-3p, hsa-miR-34c-3p, hsa-miR-1299, hsa-miR-511-5p, hsa-miR-141-3p, hsa-miR-3126-3p,
hsa-miR-519b-3p, hsa-miR-16-1-3p, hsa-miR-106b-3p, hsa-miR-186-3p, hsa-miR-7-1-3p, hsa-miR-494-3p, hsa-miR-875-3p, hsa-miR-320c, hsa-miR-96-3p, hsa-miR-204-5p, hsa-miR-183-3p, hsa-miR-548b-3p, hsa-miR-518c-3p, hsa-miR-2861, hsa-miR-424-3p, hsa-miR-1283, hsa-miR-195-3p, hsa-miR-600, hsa-miR-562, hsa-miR-373-3p, hsa-miR-200c-3p, hsa-miR-518a-3p, hsa-miR-589-3p, hsa-miR-520g-3p, hsa-miR-320a-3p,
hsa-miR-4287, hsa-miR-497-3p, hsa-miR-7-2-3p, hsa-miR-325, hsa-miR-1244, hsa-miR-450b-3p, hsa-miR-15a-3p, hsa-miR-548c-3p, hsa-miR-499a-3p, hsa-miR-6838-5p, hsa-miR-3121-3p, hsa-miR-616-3p, hsa-miR-320b, hsa-miR-520h, hsa-miR-3174, hsa-miR-33a-3p, hsa-miR-3065-3p, hsa-miR-132-3p, hsa-miR-495-3p, hsa-miR-371a-3p
